Organism: Gallus gallus
Source: Gene Ontology annotations
Aspect: biological process
Evidence codes: IEA electronic annotation

Genes annotated directly (1):
- ISL1 (ISL LIM homeobox 1): involved in, IEA

Further genes annotated to more specific terms (1):
- CD34 (CD34 molecule)

GO term: positive regulation of macrophage colony-stimulating factor production
Any process that activates or increases the frequency, rate or extent of macrophage colony-stimulating factor production.
Identifier: GO:1901258
Synonyms: activation of M-CSF production; positive regulation of M-CSF production; up regulation of M-CSF production; up regulation of macrophage colony-stimulating factor production; up-regulation of M-CSF production; up-regulation of macrophage colony-stimulating factor production
Parent terms: is a positive regulation of cytokine production; is a regulation of macrophage colony-stimulating factor production
Regulates: positively regulates macrophage colony-stimulating factor production
Child terms with annotated genes: positive regulation of granulocyte colony-stimulating factor production (2)
